Organism: Homo sapiens
Source: DSigDB
Evidence: PubChem bioassay activity

Targets (5):
- NFE2L2 (NFE2 like bZIP transcription factor 2): Potency 0.0259 uM; Potency 0.0326 uM
- ABCB1 (ATP binding cassette subfamily B member 1)
- NR3C1 (nuclear receptor subfamily 3 group C member 1): Ratio Potency (uM) 0.0210489 uM; Potency 0.0309 uM; Ratio Potency (uM) 0.0376422 uM
- CFTR (CF transmembrane conductance regulator)
- AR (androgen receptor): Ratio Potency (uM) 0.0194938 uM; Potency 0.0323 uM; Potency 0.0386 uM; Ratio Potency (uM) 0.0473888 uM

Compound: methylprednisolone
